Organism: Homo sapiens
Source: ChEA3 tissue library, prostate
Content: genes co-expressed with the factor in samples of this tissue

Co-expressed genes (300):
PLPPR1, C2orf69P1, NPM1P21, PKIB, AC073150.6, RAC1P3, CDK1, RP11-548K12.13, CRYBB2, TCP1, PDX1, SCML2, THSD7B, POLRMTP1, OR8G5, PPAT, SLC39A8, HSPA4L, ATG3, ZNF232, ASPH, DUSP9, CYCSP39, AFG3L2, PAICS,
HSPD1, PTGES3, STIP1, CCT6A, GABRA5, MFN2, CACYBP, LSM3P3, LGI2, PPIAP24, AADAT, RP13-150K15.1, CNTNAP4, CCT3, HPR, C1QBP, ALDH18A1, TFRC, UGT2B27P, WNT10B, IGHV1OR15-6, CSAG4, GAGE12J, DLAT, RP11-77K12.1,
TTC39CP1, RP11-115A14.1, PIGW, OR8G3, ZNF239, COX10, FKBP4, SHMT1, TSR1, H2AZ1, NDUFB4, CCDC47, PTGES3L-AARSD1, CYCSP45, RPA1, GAGE2E, WDR3, ARHGAP19, GSC, C1DP1, BLMH, CLUH, CAMKK1, RCC1, HSPE1P3,
PRR7, RP11-405A12.1, STXBP5L, CS, NEIL2, YWHAE, CAPRIN1, TENM2, ZIC5, ALKBH5, CBX8, SFXN1, CSAG2, IRX4, CBX2, DLD, MAGEA3, CMBL, CBX3, NUP160, RP11-60C6.5, RUVBL1, EIF3B, F12, GTPBP4,
FRAT2, RP11-553P9.1, DDX21, RP11-312J18.5, NXF2B, LYSMD2, DIAPH1, MRPL58, GSR, DCUN1D5, GALR2, HNRNPF, WBP11, FIGNL1, MESP2, P3H4, EMC6, FAM174A, EIF4G1, CCT2, NOLC1, AL021546.6, UFSP1, TMEM97, MPP2,
CSDE1, TMEM106C, AC005740.3, ATIC, YIF1B, SUCLA2P1, SLC35D4, SERBP1, LRFN1, XRCC6P2, C2orf69, ENDOG, PEX5, MRPL3, LARP1, LMNB1, TMX2, SHBG, ETV2, ST20-MTHFS, ISOC1, HLTF, CYCS, DBF4, ATP5F1B,
HNRNPK, ANTKMT, ARHGEF26, DDX3X, NOP2, ZIC2, MRM3, HAUS6P3, JPT1, MRPL18, EN2, ALDH1B1, PDSS1, POLR2B, FOXM1, LARP4, HSPA8P1, NOL11, MMP15, HMGB1P20, RP11-347H15.5, RANP1, MTCH2, ABCF3, TAF5,
C6orf120, ZNF511, BUB3P1, RP11-614F17.1, RP11-321N4.5, ODAD3, GALR3, ERVMER34-1, SLC25A15, SMKR1, HNRNPA1P12, MAGEA2B, FADS2, SOHLH2, LRRC58, AKIP1, MAN1A2P1, VDAC1, PRDX1, EIF4A1, AK4, KIFBP, SOX8, MAGEA2, OPA1,
YTHDF2, HSPH1, MAGEA12, PBK, FBXO45, TIMM17A, SMG8, NVL, TTLL12, DHFR, TMEM238, QRFP, MLX, YWHAG, HMGB1P10, MAGEF1, MKRN9P, COPS3, PCYT2, FAM86B2, API5, ZNF287, MCM10, MRPL37, EPHX1,
EIF3J, ISCA1P1, STK32C, RP11-424C20.2, DLL3, GTF2E1, CYREN, ZAR1L, C9orf43, HASPIN, GAL, TBL1X, SUPV3L1, GPAM, HSPA8P5, GPC6, RP11-61N20.3, MAK16, SRPRB, VAX1, AHSA1, SDHAF3, EID2, NUDT16L2P, CDCA2,
GTF3A, MARS2, AIFM1, UBE3C, RP11-692N5.2, MCAT, RP11-651P23.4, NCBP2AS2, R3HCC1, ATP5MF-PTCD1, MRPL12, RCC1L, MIEF1, CCDC117, PGAM5, EEFSEC, ZBTB42, GTF2H2, SEC61A1, MRPL41, USP2, MAGEA6, SHCBP1, LRPPRC, PIR,
HCCS, FDX1P1, HTR3A, RP11-500M8.7, FAM174C, YARS2, ATP4B, MRPL57, HNRNPA1P26, STIP1P3, CSAG1, MME, ZNHIT2, CLPB, CDC6, PRPS1, IFNL3P1, KIF4A, PAX1, TSPAN13, RFC3, SACK1D, TSLIG3A, NDUFAF8, MORF4L1

Transcription factor: HMX1 (H6 family homeobox 1)
